Organism: Aspergillus nidulans FGSC A4
Source: Gene Ontology annotations
Aspect: biological process
Evidence codes: IMP mutant phenotype

Genes annotated directly (3):
- mdpB: acts upstream of or within, IMP PMID:21351751
- mdpK: acts upstream of or within, IMP PMID:21351751
- mdpL: acts upstream of or within, IMP PMID:21351751

Further genes annotated to more specific terms (1):
napA

GO term: xanthone-containing compound biosynthetic process
The chemical reactions and pathways resulting in the formation of a xanthone-containing compound.
Identifier: GO:2001307
Synonyms: xanthone-containing compound anabolism; xanthone-containing compound biosynthesis; xanthone-containing compound formation; xanthone-containing compound synthesis; xanthones anabolism; xanthones biosynthesis
Parent terms: is a ketone biosynthetic process
Child terms with annotated genes: emericellin biosynthetic process (1)
